Hepadnavirus infection
Homo sapiens, Enrichr library Rare Diseases GeneRIF ARCHS4 Predictions

Set type: genes associated with a disease
Resource: https://www.ncbi.nlm.nih.gov/gene/about-generif

Genes (200):
ARHGAP30, HCK, STAT5A, CSF2RB, RAPGEF1, HELZ2, NCF1, AOAH, CMPK2, PIK3AP1, EHD1, PARP10, RASSF5, STAT6, PML, CD86, OGFR, SH3BP1, GBP2, TEP1, APOL6, MAPKAPK2, RIN3, TRAF1, DOCK2,
ARRB2, MSC, TRIM22, IRF1, IFNGR2, IL10RA, IL4R, APOL3, CD40, ADGRE2, GPR132, MX2, TNFAIP8, LILRB4, TLR2, CASP1, IRF5, MYO1G, OAS1, IRF9, GBP1, GMIP, CTSZ, CD274, LGALS9,
EMILIN2, ZC3H12A, WIPF1, ICAM1, SIGLEC9, LILRB1, NFKB2, PILRA, OSCAR, GRAMD1A, PARP12, LILRB3, SLAMF7, SLAMF1, EFHD2, UNC93B1, ARHGAP27, ADAM8, ZNFX1, ADPRH, IFIT3, GPSM3, LSP1, OASL, IFIH1,
FGR, HLA-DRB1, MOB3C, CD4, CD68, PLEKHO1, SQOR, OAS2, RUNX3, IL15RA, TNF, HLA-A, SUSD6, AQP9, CYBA, PFKFB3, CD48, MYO9B, TRIM21, PIM3, PRKCD, SOCS1, TYMP, VAV1, RELB,
CCR5, LILRB2, CASP5, LYN, RSAD2, SHFL, NFKB1, SMAP2, TAP1, LAPTM5, RAC2, OAS3, PARP14, IRF7, ELL, HLA-B, TMEM127, GRN, IL1RN, PLEKHO2, NCF1B, CCRL2, LITAF, MX1, SLC15A3,
SIGLEC1, HLA-E, ARAP1, IFIT2, SBNO2, ACSL1, PPP1R18, PIK3CD, RHOG, CYTH4, NINJ1, MYD88, CD53, MAN2B1, VASP, LCP1, LCP2, NCF1C, EPSTI1, ADORA2A, STX11, CYTH1, NCKAP1L, ARHGAP45, PLEK,
CSK, SAMSN1, ELF4, TNFRSF14, HCLS1, ARID5A, WAS, ADGRE5, CCR1, NOD2, ITGAX, NLRC5, MGAT1, GPR84, FMNL1, TRIM25, TCIRG1, CD80, DTX3L, PTPN1, RPS6KA1, THEMIS2, AP5B1, STXBP2, ISG20,
FCGRT, APOBR, CORO1A, LAP3, SECTM1, BCL3, NFKBIE, CASP4, TNFRSF1B, PLAUR, PIK3R5, CDC42SE1, SLC43A2, PTPN6, CTSS, TNFAIP2, TNIP1, SPI1, RNF19B, AMPD3, IFI35, DHX58, TLR8, NCF2, TICAM1
